# cell-cell junction

Organism: Drosophila melanogaster
Source: Gene Ontology annotations
Aspect: cellular component
Evidence codes: IBA biological aspect of ancestor; IDA direct assay; IEA electronic annotation; ISS sequence or structural similarity; TAS traceable author statement

A cell junction that forms a connection between two or more cells of an organism; excludes direct cytoplasmic intercellular bridges, such as ring canals in insects.

Genes annotated directly (21):
- Abl (Abl tyrosine kinase): colocalizes with, IDA PMID:1295746
- CadN (Cadherin-N): is active in, IBA | located in, IDA PMID:9247265; IEA
- cno (canoe): located in, IDA PMID:29358210; IEA
- Csk (C-terminal Src kinase): located in, ISS
- ena (enabled): colocalizes with, IDA PMID:12594038
- ex (expanded): colocalizes with, IDA PMID:28292426
- Fbxl7 (F-box and leucine-rich repeat protein 7): located in, IDA PMID:25256343
- hpo (hippo): colocalizes with, IDA PMID:28292426
- kibra (kibra): colocalizes with, IDA PMID:28292426
- kirre (kin of irre): colocalizes with, IDA PMID:15955848
- Mer (Merlin): colocalizes with, IDA PMID:28292426
- nullo (nullo): located in, TAS PMID:12231350
- Rok (Rho kinase): located in, IDA PMID:29358210
- rols (rolling pebbles): colocalizes with, IDA PMID:15955848
- sav (salvador): colocalizes with, IDA PMID:28292426
- Shrm (Shroom): located in, IDA PMID:29358210
- smash (smallish): located in, IDA PMID:29358210
- sqh (spaghetti squash): colocalizes with, IDA PMID:21169990; IDA PMID:28708823
- stan (starry night): located in, IDA PMID:10490098; IEA
- wts (warts): colocalizes with, IDA PMID:28292426
- yki (yorkie): located in, ISS

Genes annotated directly: located in, IEA (4):
- arm (armadillo)
- crb (crumbs)
- N (Notch)
- trol (terribly reduced optic lobes)

Genes annotated directly: is active in, IBA (16):
- CASK (CASK)
- CG45049 (uncharacterized protein)
- CG45263 (uncharacterized protein)
- cora (coracle)
- ed (echinoid)
- fred (friend of echinoid)
- hbs (hibris)
- metro (menage a trois)
- Pax (Paxillin)
- plum (plum)
- rst (roughest)
- sns (sticks and stones)
- stck (steamer duck)
- tei (teiresias)
- vari (varicose)
- veli (veli)

Further genes annotated to more specific terms (106):
a alpha-Cat aPKC Arf6 ArfGAP3 Asap ASPP Atpalpha bark baz bbg bou bves Cad74A Cad86C Cad89D Cad99C Ccdc85 Cdc42 Cdep CG10339 CG3770 CG42319 CG42748 CG6398
cold Cont cpa cpb crim dlg1 ds Efa6 Fas3 FER Frmd5 ft fw Girdin Gli hoka Inx2 Inx3 Inx5 Inx6 Inx7 jub kug kune l(2)gl
Lac lft M6 Magi Mbs mbt Mcr Mdr65 Mec2 mesh Moe moody mud Myo31DF Nrg nrv2 Nrx-IV ogre p120ctn par-6 Patj pck PDZ-GEF Pldn pyd
RASSF8 Rho1 Schip1 scramb1 scrib sdt Sec5 Sec6 shakB shg shot sinu Spt Src64B Sry-alpha Ssk step Sym Tsf2 Tsp2A Tsp3A Tsp86D Vinc wun yrt
Zasp52 Zasp66 Zasp67 zip zpg Zyx

Identifier: GO:0005911
Synonyms: intercellular junction
Parent terms: is a anchoring junction
Child terms with annotated genes: adherens junction (67); gap junction (8); filtration diaphragm (6); apical junction complex (59); cell-cell contact zone (5); tight junction (44)
